Set: bulb
Species: Homo sapiens
Database: Harmonizome dataset GeneRIF Biological Term Annotations
Description: A resting stage of a plant (as the lily, onion, hyacinth, or tulip) that is usually formed underground and consists of a short stem base bearing one or more buds enclosed in overlapping membranous or fleshy leaves. (BRENDA Tissue and Enzyme Source Ontology, BTO_0000159)
Set type: biological term
Association: gene-biological term associations from literature-supported statements describing functions of genes
Measurement: association by literature curation

Genes (24):
NR2E1, PAX6, ATP1A3, NXPH1, GFAP, APP, PRUNE2, CPA6, GSX2, KCNA3, PSEN1, NTF3, AGRN, NES, FAF1, CLDN2, PROKR2, TSHZ1, SNCA, DLG4, CRYAA, ANOS1, DSG2, INSR
